Organism: Schizosaccharomyces pombe
Source: PomBase single-locus phenotype annotations

Genes whose perturbation gives this phenotype (3):
- ceg1 (mRNA guanylyltransferase Ceg1): ceg1delta (deletion, microscopy) PMID:23697806
- end4 (clathrin adaptor End4): end4delta (deletion, microscopy) PMID:23697806
- sbg1 (actinomyosin ring linker protein Sbg1): sbg1+ (wild_type, Knockdown, microscopy) PMID:27898700

Phenotype: inviable stubby septated vegetative cell
A cell morphology phenotype in which a vegetatively growing cell is inviable and has one or more septa, and the cell diameter is larger than normal and the cell length is shorter than normal.
Identifier: FYPO:0002200
Synonyms: inviable stubby septated cell during vegetative growth; inviable watermelon-shaped septated vegetative cell; lethal; stubby septated vegetative cell; stubby septated inviable vegetative cell
Parent terms: is a inviable stubby vegetative cell; is a inviable septated vegetative cell with abnormal cell morphology
Child terms with annotated genes: inviable stubby multiseptate vegetative cell (1)
